Organism: Rattus norvegicus
Source: Alliance of Genome Resources disease annotations
Evidence codes: IDA direct assay; IEA electronic annotation; IEP expression pattern; IMP mutant phenotype

Associated genes (45):
- Mb (myoglobin): marker via orthology, IEA based on MB (Hsa)
- Chrna5 (cholinergic receptor nicotinic alpha 5 subunit): implicated via orthology, IEA based on CHRNA5 (Hsa)
- Prl2a1 (prolactin family 2, subfamily A, member 1): marker via orthology, IEA based on PRL (Hsa)
- Prl7a1l-ps1 (prolactin family 7, subfamily a, member 1 like, pseudogene): marker via orthology, IEA based on PRL (Hsa)
- Prl2b1 (prolactin family 2, subfamily B, member 1): marker via orthology, IEA based on PRL (Hsa)
- Slc18a2 (solute carrier family 18 member A2): implicated via orthology, IEA based on cat-1 (Cel)
- Cd40lg (CD40 ligand): marker via orthology, IEA based on CD40LG (Hsa)
- Pdyn (prodynorphin): marker, IEP PMID:12523490; IEP PMID:7694032
- Npy1r (neuropeptide Y receptor Y1): implicated via orthology, IEA based on NPY1R (Hsa)
- Nr3c1 (nuclear receptor subfamily 3, group C, member 1): implicated, IMP PMID:12805318; IMP PMID:9765324 | marker via orthology, IEA based on NR3C1 (Hsa)
- Prl2c1 (prolactin family 2, subfamily C, member 1): marker via orthology, IEA based on PRL (Hsa)
- Homer2 (homer scaffold protein 2): marker, IEP PMID:29234834
- Creb1 (cAMP responsive element binding protein 1): implicated, IDA PMID:18001273
- Slc18a1 (solute carrier family 18 member A1): implicated via orthology, IEA based on cat-1 (Cel)
- Fosb (FosB proto-oncogene, AP-1 transcription factor subunit): marker, IEP PMID:17572394
- Crhbp (corticotropin releasing hormone binding protein): implicated via orthology, IEA based on CRHBP (Hsa)
- Htr2a (5-hydroxytryptamine receptor 2A): marker, IEP PMID:27733540 | implicated, IMP PMID:11259563; IMP PMID:20814782
- Trpv1 (transient receptor potential cation channel, subfamily V, member 1): implicated, IMP PMID:31437433
- Htr1a (5-hydroxytryptamine receptor 1A): marker, IEP PMID:9723786 | implicated, IMP PMID:31437433
- Prl3b1 (prolactin family 3, subfamily B, member 1): marker via orthology, IEA based on PRL (Hsa)
- Gria1 (glutamate ionotropic receptor AMPA type subunit 1): marker, IEP PMID:11801363
- Prl (prolactin): marker via orthology, IEA based on PRL (Hsa)
- Chrna6 (cholinergic receptor nicotinic alpha 6 subunit): implicated via orthology, IEA based on CHRNA6 (Hsa)
- Prl7a4 (prolactin family 7, subfamily A, member 4): marker via orthology, IEA based on PRL (Hsa)
- Tph2 (tryptophan hydroxylase 2): implicated via orthology, IEA based on tph-1 (Cel)
- Oprl1 (opioid related nociceptin receptor 1): implicated, IMP PMID:23219985
- Htr2c (5-hydroxytryptamine receptor 2C): implicated, IMP PMID:20814782
- Mapk3 (mitogen activated protein kinase 3): implicated, IDA PMID:25522720
- Prl8a5 (prolactin family 8, subfamily A, member 5): marker via orthology, IEA based on PRL (Hsa)
- Ccl5 (C-C motif chemokine ligand 5): marker via orthology, IEA based on CCL5 (Hsa)
- Prl8a7 (prolactin family 8, subfamily A, member 7): marker via orthology, IEA based on PRL (Hsa)
- Th (tyrosine hydroxylase): implicated via orthology, IEA based on cat-2 (Cel)
- Chrnb4 (cholinergic receptor nicotinic beta 4 subunit): implicated via orthology, IEA based on CHRNB4 (Hsa)
- Pnoc (prepronociceptin): implicated, IMP PMID:23219985
- Cartpt (CART prepropeptide): marker via orthology, IEA based on CARTPT (Hsa)
- Mapk1 (mitogen activated protein kinase 1): implicated, IDA PMID:25522720
- Tph1 (tryptophan hydroxylase 1): implicated via orthology, IEA based on tph-1 (Cel)
- Prl7c1 (prolactin family 7, subfamily c, member 1): marker via orthology, IEA based on PRL (Hsa)
- Cnr2 (cannabinoid receptor 2): implicated, IMP PMID:31437433
- Ddc (dopa decarboxylase): implicated via orthology, IEA based on bas-1 (Cel)
- Slc6a4 (solute carrier family 6 member 4): implicated via orthology, IEA based on mod-5 (Cel)
- Fkbp5 (FKBP prolyl isomerase 5): marker, IEP PMID:31029877
- Fgf2 (fibroblast growth factor 2): marker, IEP PMID:27114539
- Prl3d4 (prolactin family 3, subfamily D, member 4): marker via orthology, IEA based on PRL (Hsa)
- Prl7a3 (prolactin family 7, subfamily A, member 3): marker via orthology, IEA based on PRL (Hsa)

Disease: cocaine abuse
A substance abuse that involves the recurring use of cocaine despite negative consequences.
Identifier: DOID:809
Synonyms: cocaine use disorder
Parent terms: is a substance abuse; is a Cocaine-Related Disorders
